salpingitis
Rattus norvegicus, Rat Genome Database disease ontology annotations

A fallopian tube disease that is characterized by inflammation of the fallopian tube.

Identifier: DOID:5733
Synonyms: salpingitides
Parent terms: is a pelvic inflammatory disease; is a fallopian tube disease
Evidence codes: IEP expression pattern; ISO sequence orthology

Genes annotated directly (1):
- Cftr (CF transmembrane conductance regulator): ISO PMID:19012687 | treatment, IEP PMID:19012687
